# Mesenchymal cell, Skeletal muscle

Organism: Homo sapiens
Source: CellMarker 2.0
Tissue: Skeletal muscle
Condition: normal

Marker genes (3):
- COL3A1 (collagen type III alpha 1 chain): experiment (PMID 32396864)
- DCN (decorin): experiment (PMID 32396864)
- PDGFRA (platelet derived growth factor receptor alpha): experiment (PMID 32396864)

Cell Ontology: CL:0008019
Papers: A Human Skeletal Muscle Atlas Identifies the Trajectories of Stem and Progenitor Cells across Development and from Human Pluripotent Stem Cells. Cell stem cell 2020 (PMID 32396864)
